Organism: Schizosaccharomyces pombe
Source: Gene Ontology annotations
Aspect: molecular function
Evidence codes: IBA biological aspect of ancestor; IDA direct assay; IEA electronic annotation

Genes annotated directly (1):
- apt1: enables, IDA PMID:20306; IDA PMID:5123876; IEA; IBA

GO term: adenine phosphoribosyltransferase activity
Catalysis of the reaction: AMP + diphosphate = adenine + 5-phospho-alpha-D-ribose 1-diphosphate.
Identifier: GO:0003999
Parent terms: is a purine phosphoribosyltransferase activity
